Organism: Danio rerio
Source: Alliance of Genome Resources disease annotations
Evidence codes: IEA electronic annotation

Associated genes (1):
- klhl20 (kelch like family member 20): implicated via orthology, IEA based on KLHL20 (Hsa)

Disease: neurodevelopmental disorder with early-onset seizures, facial dysmorphism, and behavioral abnormalities
An autosomal dominant intellectual developmental disorder characterized by mildly to severely impaired intellectual development, febrile seizures or epilepsy, facial dysmorphism, and behavioral abnormalities that has material basis in heterozygous mutation in the KLHL20 gene on chromosome 1q25.
Identifier: DOID:0070713
Synonyms: NEDSZFB
Parent terms: is a autosomal dominant intellectual developmental disorder
